# ikbkb

Organism: Homo sapiens
Source: Harmonizome dataset GeneRIF Biological Term Annotations
Set type: biological term
Association: gene-biological term associations from literature-supported statements describing functions of genes
Measurement: association by literature curation

inhibitor of kappa light polypeptide gene enhancer in B-cells, kinase beta. The protein encoded by this gene phosphorylates the inhibitor in the inhibitor/NF-kappa-B complex, causing dissociation of the inhibitor and activation of NF-kappa-B. The encoded protein itself is found in a complex of proteins. Several transcript variants, some protein-coding and some not, have been found for this gene. [provided by RefSeq, Sep 2011] (NCBI Entrez Gene Database, 3551)

Genes (3):
- MIR200C (microRNA 200c)
- IKBKB (inhibitor of nuclear factor kappa B kinase subunit beta)
- CXCL8 (C-X-C motif chemokine ligand 8)
